Organism: Mus musculus
Source: Enrichr library Allen Brain Atlas 10x scRNA 2021
Set type: marker genes of a cell type
Resource: https://portal.brain-map.org/

Up-regulated or higher (956):
1110002L01Rik, 2410002F23Rik, 2410004B18Rik, 2510009E07Rik, 2810001G20Rik, Aars1, Abca5, Abcb10, Abcc1, Abhd17b, Ablim3, Acaca, Acadsb, Acbd3, Acbd5, Acly, Acot13, Acsl1, Actr10, Acyp2, Adamts17, Adarb1, Adcyap1r1, Adissp, Agpat3,
Agpat4, Agpat5, Agps, Ahsa2, AI314180, AI504432, AI597479, Akap17b, Aldh5a1, Alkbh6, Alkbh8, Ammecr1l, Amy1, Anapc1, Anapc10, Anapc2, Anapc5, Ankhd1, Ankib1, Ankra2, Ankrd13a, Ankrd50, Anp32e, Antkmt, Ap1g1,
Ap3s2, Ap4s1, Aptx, Arfgef2, Arhgap12, Arhgef11, Arih2, Arl5a, Armc8, Armcx4, Arxes2, Asah1, Asb1, Ascc3, Asphd2, Atat1, Atf5, Atg5, Atp1b3, Atp5f1c, Atxn2l, Atxn7l1, Auh, Aurkaip1, Avl9,
AW549877, Azi2, B630019K06Rik, Bbx, BC003331, BC005561, Bcas2, Bcl2l1, Bend4, Bex4, Bltp2, Blzf1, Bmp3, Bnip3, Bola3, Borcs6, Bpgm, Bpnt1, Brd3, Btbd2, C1qbp, C230057M02Rik, C9orf72, Cacybp, Calcoco1,
Cand1, Capn10, Capns1, Capza1, Carmil1, Carmil3, Cars1, Casc3, Casd1, Cbr1, Cbx1, Cbx4, Ccar1, Ccdc107, Ccdc149, Ccdc186, Ccdc34, Ccdc82, Ccdc92, Ccnc, Ccnh, Ccnt1, Ccser2, Cct3, Cct4,
Cct7, Cct8, Cd99l2, Cdc123, Cdv3, Celf6, Celsr3, Cenpc1, Cep120, Cep170, Cers5, Cfap36, Cfap97, Cfdp1, Cggbp1, Champ1, Chd2, Chd4, Chfr, Chmp1b2, Chmp5, Chordc1, Chrnb2, Ciao2a, Ciapin1,
Cipc, Cisd2, Ckap4, Clcn6, Cldnd1, Clint1, Cnbd2, Cnih1, Cnih4, Col25a1, Commd6, Cope, Copg2, Coprs, Cops3, Cops4, Cops5, Cops6, Coro1c, Cpne5, Crebrf, Crkl, Crppa, Csdc2, Csf2ra,
Csnk1d, Ctnnbip1, Cul1, Cul5, Cwc15, Cwf19l2, Cyb5a, Cyfip1, Cygb, CYHR1, Daam1, Dazap2, Dcaf12, Dcaf12l1, Dcaf5, Dcaf8, Dcakd, Dcx, Ddit3, Ddx3y, Deaf1, Dennd10, Dennd2a, Derl1, Hrh2,
Dhx30, Dhx36, Dhx40, Dlst, Dnajb9, Dnajc10, Dnajc18, Dnajc27, Dnajc8, Dnlz, Dock1, Dock7, Dpf2, Dph5, Dpy19l4, Dpysl3, Dpysl4, Dpysl5, Dram2, Dusp12, Dusp26, Dyrk1a, E130308A19Rik, Eea1, Eef1b2,
Eef1e1, Egln2, Eif2s3x, Eif3c, Eif3d, Eif3j1, Eif4b, Eif4ebp2, Eif5a2, Elovl5, Elp2, Elp3, Elp5, Eml2, Endod1, Enho, Entpd6, Eny2, Epg5, Eprs1, Erbin, Ergic2, Ergic3, Erlec1, Erlin2,
Erp29, Etf1, Eva1c, Exoc3, Extl2, Faap100, Fabp5, Fah, Faim, Fam120b, Fam13b, Fam149a, Fam169a, Fam184a, Farsb, Faxc, Fbxo3, Fbxo42, Fer, Fgd4, Fgf1, Fgf11, Fip1l1, Fitm2, Fkbp5,
Fktn, Flnb, Flot2, Fmr1, Fndc10, Fndc3a, Frmpd3, Fundc1, Fxr1, G3bp1, Galk2, Gan, Gatad1, Gcsh, Gdap1l1, Gdf11, Gdpd1, Gemin7, Get1, Gfm2, Gfpt1, Ggct, Gigyf1, Glb1, Glod4,
Glul, Gm10501, Gm12709, Gm14295, Gm14296, Gm14325, Gm14326, Gm20521, Gm20696, GM28285, Gm29514, Gm29683, Gm42984, Gm6563, Gmds, Gna11, Gnb4, Gng4, Gnptg, Gns, Golga3, Golga7, Golt1b, Gon4l, Gopc,
Gpatch2l, Gpatch4, Gpkow, Gpr153, Gprin3, Gpsm1, Grb10, Grin2d, Grk3, Gtf2a2, Gtf3c6, Gusb, H13, Hacd2, Hapstr1, Hax1, Hbegf, Hccs, Hdac5, Hdac6, Hdlbp, Hipk1, Hipk2, Hmbox1, Hmgb3,
Hnmt, Hnrnpul1, Hpf1, Hsdl1, Hspa13, Hspd1, Hypk, Iars1, Idnk, Ift81, Ik, Il17d, Inafm1, Inpp5b, Ints9, Ip6k2, Ipo7, Ipo9, Irak1, Irf2bpl, Irgq, Isca2, Itsn1, Jarid2, Jkamp,
Kantr, Kat5, Kat7, Katnal1, Kazn, Kbtbd2, Kcnk9, Kctd12, Kctd20, Kdg4, Kdm2a, Kdsr, Kif21b, Kif3b, Klf8, Klhl24, Klhl28, Kpnb1, Krt1, Lage3, Lamtor4, Lancl2, Laptm4b, Larp4, Lbh,
Ldah, Ldhb, Leprotl1, Letm2, Lgi2, Lgr4, Lias, Lin52, Lix1, Lnpk, Lpcat1, Lpin1, Lrch2, Lrch3, Lrpprc, Lrrc58, Lrrc59, Lrrc75b, Lrrc8d, Lrrcc1, Lsm6, Ltap1, Lyrm9, Lysmd4, Lztfl1,
Fez1, Macroh2a1, Magee1, Mageh1, Mamld1, Man1b1, Maoa, Map2k2, Marchf3, Mast1, Matcap1, Max, Maz, Mbd3, Mboat2, Mcc, Mcfd2, Mdh2, Mdp1, Med13, Med21, Mesd, Metap1d, Metap2, Mettl16,
Mfap1a, Mfap3l, Mfn1, Mfsd1, Mgat5b, Mief1, Mims1, Minar2, Mipol1, Mir670hg, Mirg, Mkrn1, Mlec, Mmgt1, Mn1, Mnt, Mob2, Mgat1, Morc3, Morf4l1, Mosmo, Mpdu1, Mphosph8, Mrpl33, Mrpl42,
Mrpl45, Mrpl49, Mrpl50, Mrps10, Mrps15, Mrps34, Mrto4, Msantd4, Mthfd2, Mtif2, Mtss1, Mtss2, Mturn, Mtx2, Mvb12b, Mxra7, Myef2, Naa15, Naaladl2, Nagk, Nap1l3, Nap1l4, Narf, Nbeal1, Nbr1,
Ncoa3, Drg1, Ndufaf3, Ndufaf4, Ndufb8, Ndufc2, Ndufv2, Nek1, Nfs1, Ngrn, Nkap, Nkrf, Nln, Nol3, Nono, Nop53, Nop58, Nsfl1c, Nsmce2, Nt5c3, Nucb1, Nudc, Nudt11, Nudt21, Nup50,
Nxf1, Nxpe3, Nyap1, Ormdl3, Osbpl2, Ostm1, P2ry1, P4hb, Paics, Paip2b, Pank1, Pag1, Paqr3, Parp11, Pbdc1, Pcbp1, Pcbp3, Pcyox1, Pcyt1b, Pdcd11, Pdcl3, Pdss2, Pdxk, Pex19, Pfdn4,
Pfdn6, Pgrmc2, Phf23, Phf5a, Phf8, Pigt, Pigu, Pink1, Pip4p1, Pip4p2, Pja1, Plekha1, Plekhj1, Plekhm3, Plppr1, Plppr3, Pmm1, Pmvk, Pnkp, Pnma2, Pofut4, Poglut1, Poldip2, Pole4, Polr1f,
Polr3k, Pou6f1, Ppa1, Ppp1r11, Ppp2r3c, Ppp6r2, Ppp6r3, Praf2, Prkaa1, Prkaa2, Prkar2b, Prkd1, Prkdc, Prmt2, Prpf4b, Prpsap1, Prr14, Prr3, Prrc1, Prune1, Prxl2a, Prxl2b, Psen1, Psma1, Psma2,
Psma3, Psmb4, Psmb6, Psmc1, Psmc6, Psmd10, Psmd11, Psmd12, Psmd4, Psmd5, Psme3, Psmf1, Pspc1, Ptdss2, Ptpn11, Ptprf, Lars1, Pts, Pusl1, Qdpr, Rab10os, Rab18, Rab21, Rab2b, Rab39a, Rab39b,
Rab5c, Rabac1, Rabggtb, Rabif, Rack1, Rad23a, Raf1, Ralgps2, Ranbp1, Ranbp17, Ranbp6, Rasl10b, Rbm18, Rbm34, Rbm4b, Rbm8a, Rc3h1, Rcan3, Rdx, Retreg1, Retreg3, Rexo2, Rfk, Rgma, Rgmb,
Rhobtb3, Ric3, Rit1, Rmdn3, Rnd2, Rnf115, Rnf146, Rnf181, Rnf214, Rnf4, Rnf41, Rngtt, Rnmt, Rpl15, Rpl31, Rpl7a-ps5, Rpl7l1, Rpn2, Rprd1b, Rps13, Rps15a, Rraga, Rragb, Rrn3, Rrs1,
Rspry1, Rsrc1, Rufy2, Rundc3b, Sae1, Samd4, Sar1b, Sarnp, Sbk1, Scaf1, Scarb2, Scrt1, Sdhaf1, Sdhb, Sdhc, Sec16a, Sec23b, Sec24b, Sec61b, Sec61bl, Sec63, Sephs2, Setd1b, Setx, Sfr1,
Sfswap, Sfxn1, Sgce, Sgsm2, Sgtb, Sh3bp5l, Shoc2, Siah3, Sike1, Silc1, Simc1, Skint6, Slc1a4, Slc22a23, Slc25a1, Slc25a32, Slc25a44, Slc35e1, Slc36a4, Slc38a2, Slc38a7, Slc38a9, Slc39a7, Slc3a2, Slc6a15,
Slc7a1, Slc7a5, Slu7, Slx9, Smad5, Smarca1, Smc6, Smim26, Smim30, Snapc1, Snapc5, Snhg12, Snhg20, Snrk, Snrpa1, Snrpb2, Snx25, Snx32, Snx4, Snx7, Socs4, Socs5, Spcs2, Specc1l, Spout1,
Spryd7, Sptssa, Sri, Srp68, Srp72, Srr, Srrt, Srsf10, Ssb, St6galnac6, St7, Stam, Steep1, Stim1, Stip1, Stk11, Stk32c, Stoml2, Strap, Stt3a, Stx16, Stx4a, Suco, Sugp1, Sugt1,
Supt3, Surf1, Suz12, Svip, Syf2, Synrg, Taf1, Taf13, Taf2, Taf3, Tax1bp1, Tbc1d12, Tbc1d30, Tbc1d9, Tbl1x, Tceal1, Tceal5, Tceal8, Tcp1, Tcp11l1, Tcta, Tdrkh, Terf2, Terf2ip, Tfcp2,
Tfe3, Tfg, Thrap3, Tia1, Tial1, Tigar, Timm29, Tk2, Tmed4, Tmed5, Tmed8, Tmem126a, Tmem126b, Tmem127, Tmem128, Tmem132e, Tmem135, Tmem160, Tmem161b, Tmem167b, Tmem169, Tmem183a, Tmem201, Tmem222, Tmem230,
Tmem33, Tmem41b, Tmem80, Tmem87b, Tmx1, Tmx3, Tnks, Tnpo2, Tnrc18, Tnrc6a, Tollip, Tom1, Tpp1, Traf3ip2os1, Tram1l1, Trappc1, Trappc13, Trappc2, Trappc2b, Trappc4, Triqk, Trir, Trmt112, Trp53bp1, Trp53i11,
Trpm3, Tsen2, Tsg101, Tspyl2, Tsr2, Tsr3, Ttc28, Ttc33, Tubgcp5, Tut4, Tvp23b, Twf1, Txlng, Txnl1, U2af1, U2surp, Uba2, Uba6, Ubap2, Ube2d1, Ube2j1, Ube2q1, Ube2q2, Ube2z, Ube4a,
Ubfd1, Ubr1, Ubr2, Ubr5, Ubxn1, Ubxn2a, Uchl3, Ufl1, Ufm1, Ugp2, Uhrf2, Upf3b, Uqcc1, Uqcrfs1, Uri1, Usf2, Uso1, Usp36, Usp47, Usp5, Vamp7, Vat1, Vav2, Vbp1, Vcf2,
Vdac3, Vegfb, Vezf1, Vipas39, Vldlr, Vma12, Vma21, Vps13d, Vps33a, Vstm2b, Wdfy1, Wdfy2, Wdr1, Wdr37, Wdr44, Wdr6, Wdr77, Whrn, Wipi2, Wiz, Wnk3, Xbp1, Xiap, Xpot, Yars1,
Yjefn3, Yme1l1, Ypel2, Ypel5, Ythdc2, Zdhhc22, Zfand1, Zfp207, Zfp266, Zfp292, Zfp317, Zfp346, Zfp426, Zfp512, Zfp518b, Zfp560, Zfp617, Zfp622, Zfp664, Zfp788, Zfp846, Zfp9, Zfp941, Zhx3, Zmiz2,
Zmym2, Znrd2, Znrf2, Zranb1, Zzef1

Down-regulated or lower (21):
- Grm7 (glutamate receptor, metabotropic 7)
- Rgs7 (regulator of G protein signaling 7)
- Baiap2 (brain-specific angiogenesis inhibitor 1-associated protein 2)
- Plcb1 (phospholipase C, beta 1)
- Rgs17 (regulator of G-protein signaling 17)
- Prkcg (protein kinase C, gamma)
- Rasgrf1 (RAS protein-specific guanine nucleotide-releasing factor 1)
- Vxn (vexin)
- Srgap3 (SLIT-ROBO Rho GTPase activating protein 3)
- Syt7 (synaptotagmin VII)
- Marchf1 (membrane associated ring-CH-type finger 1)
- Nfix (nuclear factor I/X)
- Pbx1 (pre B cell leukemia homeobox 1)
- Zbtb18 (zinc finger and BTB domain containing 18)
- Adcy1 (adenylate cyclase 1)
- Cacna1a (calcium channel, voltage-dependent, P/Q type, alpha 1A subunit)
- Prox1 (prospero homeobox 1)
- Sv2b (synaptic vesicle glycoprotein 2b)
- Ptk2b (PTK2 protein tyrosine kinase 2 beta)
- Grin2a (glutamate receptor, ionotropic, NMDA2A (epsilon 1))
- Nell2 (NEL-like 2)

Gene set: Mouse 29 Sncg
